KLF1 (KLF transcription factor 1)
Homo sapiens, ChEA3 tissue library, brain

Content: genes co-expressed with the factor in samples of this tissue

Co-expressed genes (300):
IGLVI-70 RP11-598D12.1 C2orf69P4 BMP6P1 IL36A CEACAM7 RP1-305B16.3 AC092638.1 OR9R1P PSG9 MT4 MAPRE1P1 EVPLL RP13-488H8.1 TTLL6 SLC17A6 GNL2P1 ABHD15 CASR RPL23AP23 H1-8 KCNA10 KLF17P1 SLC25A39P1 VN1R46P
RP11-487I5.4 CRHR2 RP3-468K18.6 SH3GL1P3 RP11-420A21.1 FRG2DP SLC6A21P RP11-295P9.2 MYO1H RP11-9M16.3 RPL23AP51 SDHDP1 AKAP6 RFESDP1 SLCO6A1 MEP1B CTD-3148I10.9 PABPC1P9 AGO1 RP5-1097F14.1 ACSM1 RP11-641A6.8 RPL7P49 DCC DEFB125
AKR1E2 TVP23CP1 RP11-12L8.2 HMGB1P27 LIPN CCT7P2 TAGAP RP3-391O22.3 NXF2B RPS16P5 RP11-138C24.2 TGM6 XXBAC-BPG181M17.5 RP11-114H7.2 SPDYE2B RP11-689E3.2 RP11-1281K21.3 RP11-57B24.2 ARMH4 CKAP2P1 NXF2 LLNLF-173C4.1 PRR13P3 EPPK1 OR10H2
AC072061.2 IFT80 GK5 PCARE RP11-385D13.1 CCER2 NDUFA5P2 ABCB11 PIAS1 CTD-2666L21.1 KARS1P1 CBY3 HDAC6 RP11-569A2.2 OR5A1 SLC28A2 AC005189.6 SLITRK1 DOCK6 VPS13B PRPH2 RP11-274B21.12 ART2P RBM4 USP17L15
SSX7 RPL9P29 RP11-310H4.6 GNRH2 RPL5P23 AC240274.1 ZNF761 COPG1 RP11-511I11.1 PDK3 BRWD3 LDC1P MAGEE2 RP11-23J18.1 CEP57 FAM185BP PRDX3P1 RP1-228P16.7 GYS2 RP11-266L9.6 PLPPR1 RP13-254B10.1 WI2-2334D6.1 UBE2Q2P11 SNRPGP15
DYNLL1P2 CYP2R1 OTOGL PLGLB1 RP11-759F5.1 DMRT1 RP11-244H18.4 RBISP1 RP11-25I15.1 RP11-577H5.1 FSHR ZNF354C RP11-248J23.7 SACK1D FARS2 CD200 AKAP19 SETD2 ZNF347 FAM76A RP11-296P7.4 UBE2V2P2 TOB1 SPDYE2 ALDH18A1
FAM197Y8 PRORSD1P RP11-57B24.1 PABPC1P11 PABPN1L SUPT4H1P1 RP11-454F8.2 CDK4P1 RP11-509P12.1 PLGLB2 ADCK1 RPS2P44 EBF2 TMCO5A UTS2B PLG AC068042.1 DOK5 ZNF627 RP11-555K2.2 ADAM1A C4orf17 LLNLF-176F2.1 SLC10A1 RTCB
PSMD10P1 KCNMB3 TRAPPC11 CFHR4 PABIR3 OR11K1P TUBBP10 HERPUD2 MRPL35P3 WDR26 SRBD1 LAP3P2 HS3ST5 SPMIP2 FBXO42 NAT8 TRIM21 USP22 CREB3L4 HMX2 SPATA31F3 ERCC3 ZNF737 ZC2HC1B SLC22A1
INTS4 CCDC93 LDHBP3 AK3P5 H4C16 AC125232.1 KB-1592A4.16 ATP5PBP1 SSX3 GOLT1B CCT8L1P ZSCAN12P1 ZPBP2 ACOT1 TMEM87A DNAJB7 AARSD1 DHDDS ZNF605 RP11-723O4.6 RP3-415N12.1 ZNF587B XXBAC-BPG32J3.20 DPP4 VCX3B
RELN KCNB2 RP6-99M1.1 TEC AOC2 ZNF433 KRT18P61 ARID1B SOX11 INSR NDUFB4P6 TMEM143 SNX27 VN1R76P ZNF141 RP1-102G20.2 CHRNB4 AKAP13 ZC3H12C GLYATL1P2 RUBCN RP11-562I5.1 GPR21 SLCO5A1 GOLGA6L9
MS4A3 BRD9P2 BTN2A1 CAMKV KLF7 SSR1 XCR1 CACNG3 MTND6P2 SLC7A3 THAP12P9 RP11-201O14.2 LINC03041 ABRA GLP1R GRIP1 PTCD3 CEACAM1 MMP16 CS ZNF836 MTND6P9 S100G ZNF135 THSD7A
PRSS16 TRIM62 SUCLG2P4 OR5AM1P AGAP4 FARSA POLB RP4-657E11.10 RP4-597J3.1 MOV10 RP11-119H12.3 VPS52 EPHA3 ZNF805 LRRC27 RP11-557J10.3 GARIN6 ZNF124 TAS2R64P NBPF8 SPACDR ADGRA1 GPATCH2L SLC4A9 CFAP70
